glyoxylate metabolic process
Escherichia coli K-12, Gene Ontology annotations

The chemical reactions and pathways involving glyoxylate, the anion of glyoxylic acid, HOC-COOH.

Identifier: GO:0046487
Synonyms: glyoxylate metabolism
Parent terms: is a aldehyde metabolic process; is a monocarboxylic acid metabolic process
Child terms with annotated genes: glyoxylate cycle (6); glyoxylate catabolic process (4)
Aspect: biological process
Evidence codes: IBA biological aspect of ancestor; IDA direct assay; IEA electronic annotation

Genes annotated directly (4):
- garR (tartronate semialdehyde reductase): involved in, IEA
- hyi (hydroxypyruvate isomerase): involved in, IDA PMID:10561547; IBA
- ygbM (putative 2-oxo-tetronate isomerase YgbM): involved in, IBA
- glxR (tartronate semialdehyde reductase 2): involved in, IEA

Further genes annotated to more specific terms (8):
acnA, glxK, acnB, aceB, gcl, glcB, aceK, aceA
